Set: GOBP_POSITIVE_REGULATION_OF_ERAD_PATHWAY
Species: Mus musculus
Database: MSigDB 2026.2.Mm, GO biological process
Description: positive regulation of ERAD pathway
Exact source: GO:1904294

Members (17):
Atxn3, Bag6, Bcap31, Cav1, Herpud1, Rnf185, Rnft1, Rnft2, Sgta, Sik2, Stub1, Tmem259, Tmem67, Tmx1, Ubqln1, Ubqln2, Usp13
